Organism: Homo sapiens
Source: Harmonizome dataset PFOCR Pathway Figure Associations 2024
Set type: pathway
Association: protein-pathway associations extracted from figures in published literature
Measurement: association by literature curation

Genes (17):
AXL, BAD, BCL2, GLI1, IL6, MDM2, MTOR, MYC, NANOG, PTEN, SMO, SOX2, SOX9, TF, TSC2, ZEB1, ZEB2

Gene set: PMC10379831__F1
Deciphering the Signaling Mechanisms of Osteosarcoma Tumorigenesis (Pathway Figure Optical Character Recognition, )
Study: PMC10379831
Link: https://pfocr.wikipathways.org/figures/PMC10379831__F1.html
